# Hypersomnia

Organism: Homo sapiens
Source: Enrichr library PheWeb 2019
Set type: genes mapped to variants associated with a trait
Resource: http://pheweb.sph.umich.edu/

Genes (20):
- ZNF385D (zinc finger protein 385D)
- LRRC18 (leucine rich repeat containing 18)
- ZMIZ1 (zinc finger MIZ-type containing 1)
- IRS1 (insulin receptor substrate 1)
- RP11-481A20.11
- MED24 (mediator complex subunit 24)
- MCTP2 (multiple C2 and transmembrane domain containing 2)
- DKK2 (dickkopf Wnt signaling pathway inhibitor 2)
- COLEC11 (collectin subfamily member 11)
- KDR (kinase insert domain receptor)
- RASGEF1C (RasGEF domain family member 1C)
- LHX9 (LIM homeobox 9)
- AIMP1 (aminoacyl tRNA synthetase complex interacting multifunctional protein 1)
- KCNE4 (potassium voltage-gated channel subfamily E regulatory subunit 4)
- CCSER1 (coiled-coil serine rich protein 1)
- WDFY4 (WDFY family member 4)
- PBX1 (PBX homeobox 1)
- ATP23 (ATP23 metallopeptidase and ATP synthase assembly factor homolog)
- RAB3IP (RAB3A interacting protein)
- MKI67 (marker of proliferation Ki-67)
